iron ion transmembrane transport
Homo sapiens, Harmonizome dataset GO Biological Process Annotations 2023

A process in which an iron ion is transported from one side of a membrane to the other by means of some agent such as a transporter or pore. (Gene Ontology, GO_0034755)

Link: http://amigo.geneontology.org/amigo/term/GO_0034755
Set type: biological process
Association: gene-biological process associations from curated gene annotations
Measurement: association by literature curation

Genes (10):
SLC25A37, ABCB7, SLC39A8, SLC25A28, SLC40A1, SLC39A14, ABCC5, ABCB6, SLC11A2, SCARA5
